# Nasal Polyps

Organism: Homo sapiens
Source: miEAA, MNDR precursor

microRNAs (139):
- hsa-mir-3130-2
- hsa-mir-133a-2
- hsa-mir-181a-2
- hsa-mir-513a-2
- hsa-mir-3179-3
- hsa-mir-101-1
- hsa-mir-128-2
- hsa-mir-196a-2
- hsa-mir-19b-2
- hsa-mir-320b-1
- hsa-mir-1233-1
- hsa-mir-3179-2
- hsa-mir-1-1
- hsa-mir-941-1
- hsa-mir-550a-1
- hsa-mir-941-3
- hsa-mir-124-1
- hsa-mir-1-2
- hsa-mir-129-2
- hsa-mir-1285-2
- hsa-mir-103b-2
- hsa-mir-218-2
- hsa-mir-92a-2
- hsa-mir-509-3
- hsa-mir-548d-2
- hsa-mir-513a-1
- hsa-mir-135a-1
- hsa-mir-521-2
- hsa-mir-548a-2
- hsa-mir-550b-1
- hsa-mir-129-1
- hsa-mir-320b-2
- hsa-mir-103b-1
- hsa-mir-515-1
- hsa-mir-194-1
- hsa-mir-515-2
- hsa-mir-151a
- hsa-mir-1302-1
- hsa-mir-105-2
- hsa-mir-450a-1
- hsa-mir-516a-1
- hsa-mir-138-1
- hsa-mir-486-1
- hsa-mir-181a-1
- hsa-mir-451a
- hsa-mir-550a-2
- hsa-mir-550a-3
- hsa-mir-518a-2
- hsa-mir-105-1
- hsa-mir-203a
- hsa-mir-514a-2
- hsa-mir-1302-7
- hsa-mir-320c-2
- hsa-mir-512-2
- hsa-mir-378d-2
- hsa-mir-24-2
- hsa-mir-181b-2
- hsa-mir-320d-1
- hsa-mir-199a-1
- hsa-mir-516a-2
- hsa-mir-135a-2
- hsa-mir-196a-1
- hsa-mir-509-2
- hsa-mir-320c-1
- hsa-mir-1302-8
- hsa-mir-514a-3
- hsa-mir-24-1
- hsa-let-7a-3
- hsa-mir-329-1
- hsa-mir-548a-1
- hsa-mir-124-3
- hsa-mir-450a-2
- hsa-mir-320d-2
- hsa-mir-153-1
- hsa-mir-519a-2
- hsa-mir-548d-1
- hsa-mir-92a-1
- hsa-mir-9-3
- hsa-mir-194-2
- hsa-mir-1972-1
- hsa-let-7a-2
- hsa-let-7a-1
- hsa-mir-153-2
- hsa-mir-516b-2
- hsa-mir-526a-2
- hsa-mir-26a-2
- hsa-mir-664a
- hsa-mir-526a-1
- hsa-mir-518a-1
- hsa-mir-7-1
- hsa-mir-1233-2
- hsa-mir-19b-1
- hsa-mir-516b-1
- hsa-mir-376a-1
- hsa-let-7f-2
- hsa-mir-103a-2
- hsa-mir-1302-6
- hsa-mir-329-2
- hsa-mir-133a-1
- hsa-mir-378d-1
- hsa-mir-1285-1
- hsa-mir-29b-1
- hsa-mir-376a-2
- hsa-mir-26a-1
- hsa-mir-521-1
- hsa-mir-128-1
- hsa-mir-101-2
- hsa-mir-941-4
- hsa-mir-1302-3
- hsa-mir-519a-1
- hsa-mir-30c-1
- hsa-mir-3179-1
- hsa-mir-1302-2
- hsa-mir-30c-2
- hsa-mir-1302-5
- hsa-mir-550b-2
- hsa-mir-29b-2
- hsa-mir-663a
- hsa-mir-181b-1
- hsa-mir-3130-1
- hsa-mir-7-2
- hsa-mir-199a-2
- hsa-mir-138-2
- hsa-mir-512-1
- hsa-mir-103a-1
- hsa-mir-218-1
- hsa-mir-509-1
- hsa-mir-1184-1
- hsa-mir-16-1
- hsa-mir-9-2
- hsa-mir-9-1
- hsa-let-7f-1
- hsa-mir-7-3
- hsa-mir-1302-4
- hsa-mir-124-2
- hsa-mir-514a-1
- hsa-mir-548a-3
- hsa-mir-16-2
- hsa-mir-371a
